# rRNA 5'-end processing

Organism: Schizosaccharomyces pombe
Source: Gene Ontology annotations
Aspect: biological process
Evidence codes: ISO sequence orthology

Any process involved in forming the mature 5' end of an rRNA molecule.

Genes annotated directly (1):
- rrp17 (rRNA exonuclease Rrp17): involved in, ISO

Further genes annotated to more specific terms (6):
- dis3 (3'-5' exoribonuclease subunit Dis3)
- esf2 (U3 snoRNP-associated protein Esf2)
- noc4 (Mak21 family protein)
- nop9 (RNA-binding protein Nop9)
- utp13 (U3 snoRNP-associated protein Utp13)
- utp24 (rRNA endonuclease Utp24)

Identifier: GO:0000967
Synonyms: rRNA 5' end processing
Parent terms: is a RNA 5'-end processing; is a rRNA processing
Child terms with annotated genes: exonucleolytic trimming to generate mature 5'-end of 5.8S rRNA from tricistronic rRNA transcript (SSU-rRNA, 5.8S rRNA, LSU-rRNA) (1); endonucleolytic cleavage to generate mature 5'-end of SSU-rRNA from (SSU-rRNA, 5.8S rRNA, LSU-rRNA) (5)
